# GDP-Man:Man(2)GlcNAc(2)-PP-Dol alpha-1,6-mannosyltransferase activity

Organism: Caenorhabditis elegans
Source: Gene Ontology annotations
Aspect: molecular function
Evidence codes: IEA electronic annotation

Catalysis of the reaction: an alpha-D-Man-(1->3)-beta-D-Man-(1->4)-beta-D-GlcNAc-(1->4)-alpha-D-GlcNAc-diphospho-di-trans,poly-cis-dolichol + GDP-alpha-D-mannose = an alpha-D-Man-(1->3)-[alpha-D-Man-(1->6)]-beta-D-Man-(1->4)-beta-D-GlcNAc-(1->4)-alpha-D-GlcNAc-diphospho-di-trans,poly-cis-dolichol + GDP + H+.

Genes annotated directly (2):
- algn-2 (Alpha-1,3/1,6-mannosyltransferase ALG2): enables, IEA
- bus-8B (Alpha-1,3/1,6-mannosyltransferase ALG2): enables, IEA

Identifier: GO:0102704
Parent terms: is a alpha-1,6-mannosyltransferase activity; is a GlcNAc(2)-PP-Dol mannosyltransferase activity
